Disease: cataract 16 multiple types
Species: Mus musculus
Database: Rat Genome Database disease ontology annotations
Description: A cataract that has material basis in heterozygous or homozygous mutation in the CRYAB gene on chromosome 11q.
Identifier: DOID:0110250
Synonyms: CATARACT, CONGENITAL LAMELLAR; CTRCT16
Parent terms: is a autosomal dominant disease; is a autosomal recessive disease; is a cataract
Evidence codes: IAGP association of genotype and phenotype; ISO sequence orthology

Genes annotated directly (1):
- Cryab (crystallin, alpha B): IAGP from MouseDO; ISO from OMIM; ISO from ClinVar PMID:23590293
